root stele, root
Oryza sativa, Plant Cell Marker DataBase

Plant Ontology: PO:0020124
Tissue: root

Markers, experimental evidence (5):
- LOC_Os01g15830: PMID 33352304, 33352304
- LOC_Os03g37490: PMID 33352304
- LOC_Os06g46799: PMID 33352304, 33352304
- LOC_Os07g07790: PMID 33352304, 33352304
- LOC_Os07g07860: PMID 33352304, 33352304

Markers, scrna-seq evidence (1355):
Add-EVM0033252, EVM014264, EVM019851, LOC107276925, LOC107276987, LOC107277061, LOC107277067, LOC107277351, LOC107277531, LOC107277534, LOC107277887, LOC107277966, LOC107278163, LOC107278218, LOC107278289, LOC107278342, LOC112936178, LOC112937438, LOC112938581, LOC112938623, LOC136354111, LOC136354867, LOC4323873, LOC4323896, LOC4323909,
LOC4324018, LOC4324065, LOC4324068, LOC4324077, LOC4324133, LOC4324218, LOC4324254, LOC4324301, LOC4324302, LOC4324307, LOC4324540, LOC4324612, LOC4324625, LOC4324664, LOC4324695, LOC4324791, LOC4324806, LOC4324848, LOC4324902, LOC4324985, LOC4325023, LOC4325024, LOC4325145, LOC4325182, LOC4325200,
LOC4325299, LOC4325342, LOC4325395, LOC4325493, LOC4325504, LOC4325643, LOC4325658, LOC4325695, LOC4325700, LOC4325838, LOC4325944, LOC4325990, LOC4326218, LOC4326358, LOC4326549, LOC4326611, LOC4326678, LOC4326726, LOC4326823, LOC4326856, LOC4326871, LOC4326918, LOC4326919, LOC4327377, LOC4327388,
LOC4327485, LOC4327580, LOC4327604, LOC4327611, LOC4327666, LOC4327669, LOC4327691, LOC4327727, LOC4327827, LOC4327831, LOC4327947, LOC4328326, LOC4328590, LOC4328696, LOC4328809, LOC4328822, LOC4328899, LOC4329091, LOC4329137, LOC4329194, LOC4329279, LOC4329309, LOC4329322, LOC4329329, LOC4329370,
LOC4329520, LOC4329525, LOC4329526, LOC4329544, LOC4329585, LOC4329630, LOC4329768, LOC4329781, LOC4329911, LOC4330006, LOC4330037, LOC4330040, LOC4330073, LOC4330086, LOC4330088, LOC4330095, LOC4330110, LOC4330144, LOC4330188, LOC4330221, LOC4330263, LOC4330274, LOC4330301, LOC4330329, LOC4330359,
LOC4330369, LOC4330421, LOC4330441, LOC4330589, LOC4330724, LOC4330780, LOC4330793, LOC4330867, LOC4330922, LOC4330969, LOC4331028, LOC4331082, LOC4331202, LOC4331383, LOC4331493, LOC4331577, LOC4331856, LOC4331884, LOC4331886, LOC4331887, LOC4331928, LOC4331997, LOC4332004, LOC4332095, LOC4332113,
LOC4332115, LOC4332147, LOC4332204, LOC4332294, LOC4332360, LOC4332361, LOC4332366, LOC4332374, LOC4332382, LOC4332651, LOC4332654, LOC4332658, LOC4332701, LOC4332948, LOC4332996, LOC4333114, LOC4333197, LOC4333206, LOC4333264, LOC4333872, LOC4333874, LOC4334402, LOC4334567, LOC4334568, LOC4334594,
LOC4334610, LOC4334926, LOC4335021, LOC4335022, LOC4335223, LOC4335651, LOC4335736, LOC4335798, LOC4335817, LOC4335878, LOC4335925, LOC4335980, LOC4335993, LOC4336001, LOC4336022, LOC4336076, LOC4336080, LOC4336109, LOC4336199, LOC4336415, LOC4336460, LOC4336520, LOC4336529, LOC4336539, LOC4336665,
LOC4336684, LOC4336717, LOC4336750, LOC4336759, LOC4336798, LOC4336852, LOC4336875, LOC4337016, LOC4337133, LOC4337254, LOC4337285, LOC4337343, LOC4337460, LOC4337593, LOC4337600, LOC4337636, LOC4337686, LOC4337718, LOC4337732, LOC4337818, LOC4338007, LOC4338032, LOC4338163, LOC4338235, LOC4338366,
LOC4338378, LOC4338459, LOC4338655, LOC4338675, LOC4338740, LOC4338794, LOC4338926, LOC4339136, LOC4339201, LOC4339323, LOC4339385, LOC4339409, LOC4339412, LOC4339435, LOC4339529, LOC4339544, LOC4339595, LOC4339609, LOC4339665, LOC4339706, LOC4339737, LOC4339738, LOC4339989, LOC4339991, LOC4340064,
LOC4340115, LOC4340119, LOC4340124, LOC4340188, LOC4340244, LOC4340302, LOC4340415, LOC4340426, LOC4340476, LOC4340492, LOC4340516, LOC4340689, LOC4340783, LOC4340904, LOC4341362, LOC4341426, LOC4341427, LOC4341450, LOC4341658, LOC4341688, LOC4341803, LOC4341880, LOC4341910, LOC4341921, LOC4341947,
LOC4342032, LOC4342075, LOC4342107, LOC4342108, LOC4342315, LOC4342656, LOC4342677, LOC4343183, LOC4343412, LOC4343449, LOC4343452, LOC4343462, LOC4343546, LOC4343609, LOC4343616, LOC4343768, LOC4343798, LOC4344021, LOC4344203, LOC4344266, LOC4344340, LOC4344354, LOC4344463, LOC4344646, LOC4344662,
LOC4345156, LOC4345385, LOC4345414, LOC4345471, LOC4345477, LOC4345562, LOC4345580, LOC4345701, LOC4345755, LOC4345935, LOC4346042, LOC4346236, LOC4346250, LOC4346254, LOC4346410, LOC4346484, LOC4346518, LOC4346868, LOC4346948, LOC4346994, LOC4346996, LOC4347006, LOC4347050, LOC4347070, LOC4347071,
LOC4347093, LOC4347111, LOC4347135, LOC4347176, LOC4347179, LOC4347195, LOC4347248, LOC4347249, LOC4347259, LOC4347418, LOC4347444, LOC4347586, LOC4347595, LOC4347684, LOC4347927, LOC4347962, LOC4348008, LOC4348080, LOC4348105, LOC4348108, LOC4348504, LOC4348540, LOC4348639, LOC4348847, LOC4348848,
LOC4348853, LOC4348855, LOC4349011, LOC4349132, LOC4349138, LOC4349217, LOC4349235, LOC4349265, LOC4349267, LOC4349388, LOC4349390, LOC4349499, LOC4349587, LOC4349752, LOC4349805, LOC4349817, LOC4349881, LOC4350452, LOC4350562, LOC4350568, LOC4350755, LOC4351072, LOC4351131, LOC4351197, LOC4351300,
LOC4351391, LOC4351442, LOC4351455, LOC4351500, LOC4351606, LOC4351675, LOC4351676, LOC4351875, LOC4352198, LOC4352294, LOC4352457, LOC4352495, LOC4352660, LOC4352685, LOC4352751, LOC4352887, LOC4352917, LOC9266097, LOC9266251, LOC9266352, LOC9266478, LOC9266680, LOC9266835, LOC9266962, LOC9266984,
LOC9267218, LOC9267389, LOC9267539, LOC9267892, LOC9268074, LOC9268175, LOC9268762, LOC9268771, LOC9268836, LOC9269561, LOC9269664, LOC9269723, LOC9270164, LOC9270250, LOC9270544, LOC9270623, LOC9270699, LOC9270777, LOC9271001, LOC9271771, LOC9271788, LOC9271957, LOC9271987, LOC9272186, LOC9272230,
LOC9272243, LOC9272317, LOC9272536, LOC9272540, LOC9272626, LOC_Os01g01620, LOC_Os01g01870, LOC_Os01g02920, LOC_Os01g03130, LOC_Os01g03136, LOC_Os01g03340, LOC_Os01g03360, LOC_Os01g03390, LOC_Os01g04280, LOC_Os01g04580, LOC_Os01g04619, LOC_Os01g04650, LOC_Os01g04800, LOC_Os01g05670, LOC_Os01g05714, LOC_Os01g06490, LOC_Os01g07300, LOC_Os01g07530, LOC_Os01g08270, LOC_Os01g08860,
LOC_Os01g09080, LOC_Os01g09214, LOC_Os01g09770, LOC_Os01g09830.1, LOC_Os01g10250, LOC_Os01g10440, LOC_Os01g11240, LOC_Os01g11340, LOC_Os01g11650, LOC_Os01g11730, LOC_Os01g12570, LOC_Os01g13930, LOC_Os01g14440, LOC_Os01g14650, LOC_Os01g14709, LOC_Os01g15320, LOC_Os01g15970, LOC_Os01g16900, LOC_Os01g18170, LOC_Os01g18670, LOC_Os01g18744, LOC_Os01g19020, LOC_Os01g19800, LOC_Os01g19940, LOC_Os01g22900,
LOC_Os01g24255, LOC_Os01g24550, LOC_Os01g24560, LOC_Os01g24570, LOC_Os01g24600, LOC_Os01g24680, LOC_Os01g25386, LOC_Os01g25484, LOC_Os01g25560, LOC_Os01g27260, LOC_Os01g27390, LOC_Os01g32080, LOC_Os01g37690, LOC_Os01g38660, LOC_Os01g39923, LOC_Os01g40070, LOC_Os01g40189, LOC_Os01g41240, LOC_Os01g41430, LOC_Os01g41870, LOC_Os01g42370, LOC_Os01g42380, LOC_Os01g42410, LOC_Os01g42730, LOC_Os01g42860,
LOC_Os01g42880, LOC_Os01g43540, LOC_Os01g43550, LOC_Os01g43720, LOC_Os01g43729, LOC_Os01g45250, LOC_Os01g45274, LOC_Os01g45700, LOC_Os01g45720, LOC_Os01g46570, LOC_Os01g47690, LOC_Os01g47760, LOC_Os01g48710, LOC_Os01g48750, LOC_Os01g50160, LOC_Os01g50200, LOC_Os01g50420, LOC_Os01g51310, LOC_Os01g51920, LOC_Os01g52010, LOC_Os01g52240, LOC_Os01g52410, LOC_Os01g52610, LOC_Os01g53040, LOC_Os01g53294,
LOC_Os01g54600, LOC_Os01g55830, LOC_Os01g55940, LOC_Os01g56080, LOC_Os01g56240, LOC_Os01g56420, LOC_Os01g56880, LOC_Os01g57030, LOC_Os01g57420, LOC_Os01g57470, LOC_Os01g57730, LOC_Os01g58130, LOC_Os01g60280, LOC_Os01g60420, LOC_Os01g60640, LOC_Os01g60770, LOC_Os01g61080, LOC_Os01g61460, LOC_Os01g61849, LOC_Os01g62110, LOC_Os01g62190, LOC_Os01g62290, LOC_Os01g62430, LOC_Os01g63690, LOC_Os01g63854,
LOC_Os01g64110, LOC_Os01g64470, LOC_Os01g64570, LOC_Os01g65380, LOC_Os01g65680, LOC_Os01g66200, LOC_Os01g66530, LOC_Os01g66900, LOC_Os01g67030, LOC_Os01g67850, LOC_Os01g68650, LOC_Os01g68720, LOC_Os01g68730, LOC_Os01g68740, LOC_Os01g68770, LOC_Os01g68900, LOC_Os01g70140, LOC_Os01g71380, LOC_Os01g71740, LOC_Os01g71830, LOC_Os01g72150, LOC_Os01g72530, LOC_Os01g72900, LOC_Os01g72910, LOC_Os01g73300,
LOC_Os01g73990, LOC_Os01g74040, LOC_Os02g01730, LOC_Os02g02370, LOC_Os02g02700, LOC_Os02g02890, LOC_Os02g03020, LOC_Os02g03710, LOC_Os02g03870, LOC_Os02g04130, LOC_Os02g04220, LOC_Os02g06650, LOC_Os02g06890, LOC_Os02g08100, LOC_Os02g09480, LOC_Os02g09490, LOC_Os02g09960, LOC_Os02g09970, LOC_Os02g10140, LOC_Os02g10500, LOC_Os02g11070, LOC_Os02g11640, LOC_Os02g11770, LOC_Os02g12090, LOC_Os02g12690,
LOC_Os02g13380, LOC_Os02g13660, LOC_Os02g14760, LOC_Os02g15700, LOC_Os02g17390, LOC_Os02g21040, LOC_Os02g21890, LOC_Os02g24080, LOC_Os02g29550, LOC_Os02g30100, LOC_Os02g30210, LOC_Os02g30810, LOC_Os02g31030, LOC_Os02g31100, LOC_Os02g32060, LOC_Os02g33080, LOC_Os02g33110, LOC_Os02g33590, LOC_Os02g33680, LOC_Os02g33710, LOC_Os02g33820, LOC_Os02g34430, LOC_Os02g34560, LOC_Os02g34650, LOC_Os02g35020,
LOC_Os02g35180, LOC_Os02g36530, LOC_Os02g36870, LOC_Os02g37180, LOC_Os02g37290, LOC_Os02g37300, LOC_Os02g38050, LOC_Os02g38440, LOC_Os02g39330, LOC_Os02g39560, LOC_Os02g39620, LOC_Os02g39850, LOC_Os02g40110, LOC_Os02g40840, LOC_Os02g41510, LOC_Os02g41840, LOC_Os02g41860, LOC_Os02g42585, LOC_Os02g42850, LOC_Os02g42890, LOC_Os02g43290, LOC_Os02g43660, LOC_Os02g43700, LOC_Os02g43850, LOC_Os02g44710,
LOC_Os02g44720, LOC_Os02g45180, LOC_Os02g45710, LOC_Os02g45890, LOC_Os02g45930, LOC_Os02g46220, LOC_Os02g47060, LOC_Os02g48150, LOC_Os02g48210, LOC_Os02g48280, LOC_Os02g48290, LOC_Os02g50130, LOC_Os02g50350, LOC_Os02g50374, LOC_Os02g50600, LOC_Os02g50860, LOC_Os02g51410, LOC_Os02g51710, LOC_Os02g51890, LOC_Os02g52150, LOC_Os02g52170, LOC_Os02g52540, LOC_Os02g52670, LOC_Os02g53040, LOC_Os02g53130,
LOC_Os02g53410, LOC_Os02g54600, LOC_Os02g54780, LOC_Os02g54820, LOC_Os02g55600, LOC_Os02g55870, LOC_Os02g56120, LOC_Os02g56250, LOC_Os02g56370, LOC_Os02g56840, LOC_Os02g56900, LOC_Os02g57350, LOC_Os02g57354, LOC_Os03g01260, LOC_Os03g01960, LOC_Os03g02460, LOC_Os03g03164, LOC_Os03g05290, LOC_Os03g05570, LOC_Os03g05620, LOC_Os03g05730, LOC_Os03g05750, LOC_Os03g07170, LOC_Os03g07400, LOC_Os03g07610,
LOC_Os03g08310, LOC_Os03g08320, LOC_Os03g08500, LOC_Os03g08860, LOC_Os03g08880, LOC_Os03g09900, LOC_Os03g09940, LOC_Os03g10050, LOC_Os03g10140, LOC_Os03g10510, LOC_Os03g11900, LOC_Os03g12820, LOC_Os03g12990, LOC_Os03g13050, LOC_Os03g13140, LOC_Os03g13520, LOC_Os03g14300, LOC_Os03g14880, LOC_Os03g15050, LOC_Os03g15960, LOC_Os03g16020, LOC_Os03g16030, LOC_Os03g16040, LOC_Os03g16670, LOC_Os03g17150,
LOC_Os03g18030, LOC_Os03g18130, LOC_Os03g18150, LOC_Os03g18740, LOC_Os03g18770, LOC_Os03g18850, LOC_Os03g19260, LOC_Os03g19452, LOC_Os03g20120, LOC_Os03g20290, LOC_Os03g20500, LOC_Os03g21000, LOC_Os03g21030, LOC_Os03g24060, LOC_Os03g24600, LOC_Os03g25164, LOC_Os03g25280, LOC_Os03g25300, LOC_Os03g25330, LOC_Os03g25340, LOC_Os03g25360, LOC_Os03g25370, LOC_Os03g25610, LOC_Os03g26460, LOC_Os03g28160,
LOC_Os03g28180, LOC_Os03g29360, LOC_Os03g29410, LOC_Os03g29930, LOC_Os03g37010, LOC_Os03g41390, LOC_Os03g43010, LOC_Os03g43970, LOC_Os03g45730, LOC_Os03g48626, LOC_Os03g49350, LOC_Os03g49430, LOC_Os03g49440, LOC_Os03g50130, LOC_Os03g51080, LOC_Os03g51650, LOC_Os03g52370, LOC_Os03g52410, LOC_Os03g52720, LOC_Os03g53020, LOC_Os03g53070, LOC_Os03g53150, LOC_Os03g53270, LOC_Os03g53740, LOC_Os03g55240,
LOC_Os03g55960, LOC_Os03g57200, LOC_Os03g57310, LOC_Os03g57340, LOC_Os03g57690, LOC_Os03g57990, LOC_Os03g58110, LOC_Os03g59440, LOC_Os03g60080, LOC_Os03g60540, LOC_Os03g60560, LOC_Os03g60570, LOC_Os03g60650, LOC_Os03g61330, LOC_Os03g61360, LOC_Os03g61470, LOC_Os03g61490, LOC_Os03g62480, LOC_Os03g62790, LOC_Os03g63270, LOC_Os04g01140, LOC_Os04g01674, LOC_Os04g02510, LOC_Os04g02530, LOC_Os04g02910,
LOC_Os04g03920, LOC_Os04g08350, LOC_Os04g15586, LOC_Os04g28320, LOC_Os04g28390, LOC_Os04g28870, LOC_Os04g30420, LOC_Os04g32480, LOC_Os04g32620, LOC_Os04g32740, LOC_Os04g32920, LOC_Os04g34030, LOC_Os04g37710, LOC_Os04g37880, LOC_Os04g37980, LOC_Os04g39360, LOC_Os04g39370, LOC_Os04g39880, LOC_Os04g41160, LOC_Os04g41500, LOC_Os04g41540, LOC_Os04g41970, LOC_Os04g42090, LOC_Os04g43760, LOC_Os04g44510,
LOC_Os04g45020, LOC_Os04g45280, LOC_Os04g45290, LOC_Os04g46960, LOC_Os04g47220, LOC_Os04g49370, LOC_Os04g49970, LOC_Os04g50770, LOC_Os04g50940, LOC_Os04g50950, LOC_Os04g51152, LOC_Os04g51580, LOC_Os04g52840, LOC_Os04g53560, LOC_Os04g53606, LOC_Os04g53710, LOC_Os04g55410, LOC_Os04g55850, LOC_Os04g55920, LOC_Os04g56100, LOC_Os04g56160, LOC_Os04g57560, LOC_Os04g57720, LOC_Os04g57850, LOC_Os04g58090,
LOC_Os04g58280, LOC_Os04g58570, LOC_Os04g58750, LOC_Os04g58890, LOC_Os04g58920, LOC_Os04g59150, LOC_Os05g01030, LOC_Os05g01920, LOC_Os05g01950, LOC_Os05g02760, LOC_Os05g02780, LOC_Os05g03190, LOC_Os05g03480, LOC_Os05g03860, LOC_Os05g04410, LOC_Os05g04440, LOC_Os05g04450, LOC_Os05g04490, LOC_Os05g05670, LOC_Os05g05680, LOC_Os05g06140, LOC_Os05g06520, LOC_Os05g06710, LOC_Os05g06920, LOC_Os05g07090,
LOC_Os05g07280, LOC_Os05g08420, LOC_Os05g08570, LOC_Os05g08640, LOC_Os05g08830, LOC_Os05g10330, LOC_Os05g11910, LOC_Os05g12260, LOC_Os05g16740, LOC_Os05g16744, LOC_Os05g19570, LOC_Os05g19600, LOC_Os05g23130, LOC_Os05g24010, LOC_Os05g25310, LOC_Os05g25640, LOC_Os05g25770, LOC_Os05g28730, LOC_Os05g29000, LOC_Os05g30500, LOC_Os05g31620, LOC_Os05g31750, LOC_Os05g31760, LOC_Os05g31970, LOC_Os05g32170,
LOC_Os05g32860, LOC_Os05g34325, LOC_Os05g34710, LOC_Os05g35460, LOC_Os05g35500, LOC_Os05g36260, LOC_Os05g36360, LOC_Os05g37130, LOC_Os05g37140, LOC_Os05g37970, LOC_Os05g38040, LOC_Os05g39250, LOC_Os05g39930, LOC_Os05g40770, LOC_Os05g40779, LOC_Os05g41440, LOC_Os05g41480, LOC_Os05g41990, LOC_Os05g42190, LOC_Os05g44340, LOC_Os05g45070, LOC_Os05g45110, LOC_Os05g46240, LOC_Os05g46620, LOC_Os05g46720,
LOC_Os05g47880, LOC_Os05g48330, LOC_Os05g48760, LOC_Os05g48810, LOC_Os05g50100, LOC_Os05g50710, LOC_Os05g50890, LOC_Os05g51390, LOC_Os05g51520, LOC_Os05g51780, LOC_Os06g01304, LOC_Os06g01390, LOC_Os06g01860, LOC_Os06g02370, LOC_Os06g02490, LOC_Os06g03580, LOC_Os06g04070, LOC_Os06g04230, LOC_Os06g04540, LOC_Os06g04790, LOC_Os06g05080, LOC_Os06g05120, LOC_Os06g05690, LOC_Os06g05930, LOC_Os06g06290,
LOC_Os06g06980, LOC_Os06g07600, LOC_Os06g10109, LOC_Os06g10160, LOC_Os06g10890, LOC_Os06g11210, LOC_Os06g11450, LOC_Os06g12310, LOC_Os06g13080, LOC_Os06g13180, LOC_Os06g14420, LOC_Os06g15760, LOC_Os06g15990, LOC_Os06g17870, LOC_Os06g18000, LOC_Os06g19070, LOC_Os06g21550, LOC_Os06g22290, LOC_Os06g27560, LOC_Os06g30924, LOC_Os06g32990, LOC_Os06g33080, LOC_Os06g33100, LOC_Os06g33970, LOC_Os06g34790,
LOC_Os06g35560, LOC_Os06g35770, LOC_Os06g36560, LOC_Os06g38660, LOC_Os06g38710, LOC_Os06g40170, LOC_Os06g41450, LOC_Os06g41770, LOC_Os06g43780, LOC_Os06g44160, LOC_Os06g45380, LOC_Os06g45500, LOC_Os06g46950, LOC_Os06g47130, LOC_Os06g47700, LOC_Os06g49840, LOC_Os06g50030, LOC_Os06g50230, LOC_Os06g50830, LOC_Os07g01440, LOC_Os07g01560, LOC_Os07g01660, LOC_Os07g02460, LOC_Os07g02800, LOC_Os07g03279,
LOC_Os07g03499, LOC_Os07g03580, LOC_Os07g03590, LOC_Os07g03600, LOC_Os07g04820, LOC_Os07g06590, LOC_Os07g07320, LOC_Os07g07670, LOC_Os07g07930, LOC_Os07g08460, LOC_Os07g08760, LOC_Os07g09000, LOC_Os07g09520, LOC_Os07g12780, LOC_Os07g14150, LOC_Os07g25196, LOC_Os07g27870, LOC_Os07g28480, LOC_Os07g31720, LOC_Os07g32380, LOC_Os07g32570, LOC_Os07g33270, LOC_Os07g33280, LOC_Os07g33650, LOC_Os07g34940,
LOC_Os07g36210, LOC_Os07g37110, LOC_Os07g37320, LOC_Os07g37400, LOC_Os07g38130, LOC_Os07g39350, LOC_Os07g39520, LOC_Os07g39720, LOC_Os07g40290, LOC_Os07g41340, LOC_Os07g41350, LOC_Os07g42200, LOC_Os07g42520, LOC_Os07g43670, LOC_Os07g43740, LOC_Os07g43800, LOC_Os07g43970, LOC_Os07g44140, LOC_Os07g44590, LOC_Os07g44780, LOC_Os07g44890, LOC_Os07g45100, LOC_Os07g46830, LOC_Os07g46852, LOC_Os07g46860,
LOC_Os07g47660, LOC_Os07g48390, LOC_Os07g48490, LOC_Os07g48830, LOC_Os07g49116, LOC_Os08g01830, LOC_Os08g01890, LOC_Os08g03350, LOC_Os08g03570, LOC_Os08g04310, LOC_Os08g04340, LOC_Os08g04350, LOC_Os08g04360, LOC_Os08g04370, LOC_Os08g06100, LOC_Os08g06550, LOC_Os08g07620, LOC_Os08g07690, LOC_Os08g08980, LOC_Os08g10100, LOC_Os08g10290, LOC_Os08g10450, LOC_Os08g13280, LOC_Os08g13840, LOC_Os08g16050,
LOC_Os08g16480, LOC_Os08g24300, LOC_Os08g27720, LOC_Os08g27840, LOC_Os08g28890, LOC_Os08g30740, LOC_Os08g30770, LOC_Os08g30790, LOC_Os08g31250, LOC_Os08g31280, LOC_Os08g31510, LOC_Os08g31580, LOC_Os08g31700, LOC_Os08g32080, LOC_Os08g32170, LOC_Os08g32520, LOC_Os08g33370, LOC_Os08g35110, LOC_Os08g35580, LOC_Os08g35600, LOC_Os08g36920, LOC_Os08g37370, LOC_Os08g37680, LOC_Os08g38710, LOC_Os08g39140,
LOC_Os08g39300, LOC_Os08g40910, LOC_Os08g41210, LOC_Os08g41880, LOC_Os08g42410, LOC_Os08g42490, LOC_Os08g42870, LOC_Os08g43670, LOC_Os08g43940, LOC_Os08g44210, LOC_Os08g44220, LOC_Os08g45070, LOC_Os08g45210, LOC_Os09g07460, LOC_Os09g07800, LOC_Os09g09560, LOC_Os09g10840, LOC_Os09g10940, LOC_Os09g12999, LOC_Os09g15550, LOC_Os09g16380, LOC_Os09g16510, LOC_Os09g17152, LOC_Os09g17600, LOC_Os09g18450,
LOC_Os09g19970, LOC_Os09g20350, LOC_Os09g21210, LOC_Os09g21710, LOC_Os09g22440, LOC_Os09g23530, LOC_Os09g25760, LOC_Os09g26170, LOC_Os09g26300, LOC_Os09g26500, LOC_Os09g26670, LOC_Os09g26960, LOC_Os09g27030, LOC_Os09g28440, LOC_Os09g29300, LOC_Os09g29310, LOC_Os09g29660, LOC_Os09g30412, LOC_Os09g31454, LOC_Os09g32290, LOC_Os09g32330, LOC_Os09g32510, LOC_Os09g33790, LOC_Os09g34304, LOC_Os09g35020,
LOC_Os09g35960, LOC_Os09g36520, LOC_Os09g36730, LOC_Os09g37080, LOC_Os09g37200, LOC_Os09g38070, LOC_Os09g38130, LOC_Os09g39770, LOC_Os09g39940, LOC_Os10g02380, LOC_Os10g02394, LOC_Os10g05020, LOC_Os10g05730, LOC_Os10g07229, LOC_Os10g07440, LOC_Os10g14194, LOC_Os10g17260, LOC_Os10g21670, LOC_Os10g21910, LOC_Os10g22050, LOC_Os10g24006, LOC_Os10g25230, LOC_Os10g28050, LOC_Os10g28200, LOC_Os10g28210,
LOC_Os10g30580, LOC_Os10g30790, LOC_Os10g33810, LOC_Os10g34450, LOC_Os10g34840, LOC_Os10g34920, LOC_Os10g35060, LOC_Os10g35100, LOC_Os10g35110, LOC_Os10g35630, LOC_Os10g37100, LOC_Os10g38495, LOC_Os10g38562, LOC_Os10g38580, LOC_Os10g38600, LOC_Os10g38720, LOC_Os10g38740, LOC_Os10g38780, LOC_Os10g39090, LOC_Os10g39140, LOC_Os10g40360, LOC_Os10g40550, LOC_Os10g40600, LOC_Os10g40700, LOC_Os10g40720,
LOC_Os10g40730, LOC_Os10g41250, LOC_Os10g41420, LOC_Os10g41541, LOC_Os10g41930, LOC_Os10g42900, LOC_Os11g01040, LOC_Os11g02290, LOC_Os11g05170, LOC_Os11g05380, LOC_Os11g05770, LOC_Os11g07040, LOC_Os11g07670, LOC_Os11g07680, LOC_Os11g07690, LOC_Os11g07770, LOC_Os11g07960, LOC_Os11g08380, LOC_Os11g09010, LOC_Os11g12093, LOC_Os11g13490, LOC_Os11g13820, LOC_Os11g14190, LOC_Os11g16296, LOC_Os11g17930,
LOC_Os11g18170, LOC_Os11g25560, LOC_Os11g26850, LOC_Os11g26860, LOC_Os11g29210, LOC_Os11g29290, LOC_Os11g29350, LOC_Os11g29400, LOC_Os11g29420, LOC_Os11g29614, LOC_Os11g30910, LOC_Os11g31060, LOC_Os11g31090, LOC_Os11g33270, LOC_Os11g34020, LOC_Os11g35040, LOC_Os11g35350, LOC_Os11g37700, LOC_Os11g38010, LOC_Os11g39220, LOC_Os11g39370, LOC_Os11g41140, LOC_Os11g41875, LOC_Os11g42800, LOC_Os11g42940,
LOC_Os11g42950, LOC_Os11g42960, LOC_Os11g46860, LOC_Os11g47630, LOC_Os11g47710, LOC_Os11g47809, LOC_Os11g48040, LOC_Os12g01400, LOC_Os12g01530, LOC_Os12g02150, LOC_Os12g02240, LOC_Os12g02320, LOC_Os12g03370, LOC_Os12g04150, LOC_Os12g05360, LOC_Os12g06220, LOC_Os12g06490, LOC_Os12g08260, LOC_Os12g09620, LOC_Os12g09640, LOC_Os12g10220, LOC_Os12g10740, LOC_Os12g12880, LOC_Os12g16010, LOC_Os12g24020,
LOC_Os12g24490, LOC_Os12g25090, LOC_Os12g31860, LOC_Os12g32760, LOC_Os12g36240.1, LOC_Os12g36830, LOC_Os12g36850, LOC_Os12g36880, LOC_Os12g37410, LOC_Os12g37840, LOC_Os12g38010, LOC_Os12g38760, LOC_Os12g38920, LOC_Os12g39400, LOC_Os12g40890, LOC_Os12g40900, LOC_Os12g41490, LOC_Os12g41710, LOC_Os12g42200, LOC_Os12g42420, LOC_Os12g42850, LOC_Os12g42980, LOC_Os12g43580, LOC_Os12g44020, LRR-RLK,
NAC077, Os01g0112600, Os01g0139700, Os01g0305300, Os01g0373700, Os01g0373800, Os01g0525800, Os01g0725000, Os01g0740700, Os01g0795600, Os02g0126600, Os02g0601750, Os02g0663900, Os02g0705550, Os02g0736900, Os02g0787700, Os02g0792600, Os03g0326200, Os03g0373500, Os03g0740833, Os04g0352066, Os04g0435000, Os04g0556400, Os04g0654500, Os05g0368100,
Os05g0395400, Os05g0437401, Os05g0464300, Os06g0133300, Os06g0146900, Os06g0249350, Os06g0259901, Os06g0579600, Os07g0121401, Os07g0407700, Os07g0587300, Os08g0203201, Os08g0331000, Os08g0540900, Os09g0515550, Os10g0490900, Os11g0147150, Os11g0238400, Os12g0516400, OsFbox176, OsIDD10, OSJNBa0079B15.10, OSJNBa0079B15.9, OSJNBb0035K09.20, OsRALF-42,
OsRLCK215, OsSub14, OsVQ6, OsWRKY16, UNP1
